Organism: Homo sapiens
Source: Harmonizome dataset Klijn et al., Nat. Biotechnol., 2015 Cell Line Gene Expression Profiles
Set type: cell line
Association: gene-cell line associations by differential expression of gene across cell lines
Measurement: gene expression by RNA-seq

High expression (1639):
UTP3, DPF2, SNORA18, UBE2E1, ARAP1, ZNF174, ERICH1, ZNF506, STPG3, STPG3-AS1, MTMR10, TTC31, RUFY3, ZDHHC14, C2orf92, STAG2, PCID2, NCBP2AS2, LOC100507316, CDCA5, HMGN5, CUL4A, COQ8A, MYEOV, SLC2A4,
ZNF263, DCUN1D2, ZNF121, DNAH1, ARAP1-AS2, LOC100506518, MOGS, TUBGCP3, THYN1, LCT, ANKRD19P, LZTFL1, RBL2, RNMT, ZSCAN32, NCBP2, IARS1, DICER1-AS1, AP5B1, KAT5, PPM1M, MTA1, ZNF107, TRA2B, SDHAP1,
PGGHG, CUTALP, TFDP1, RRM2, NOPCHAP1, ERVK13-1, RTCA-AS1, GUSBP11, NUP210, ANKRD16, INPP5E, CAMK1D, AUH, NDUFAF3, KDM4D, IDH1-AS1, ADAMTS13, MIR570HG, RELA, TNK2-AS1, RNASEH2C, EXD3, ATXN2L, GCN1, THOC2,
NAIF1, MROH1, ZP3, CDC16, ZNF862, NIPSNAP3B, MLLT10, LOC100507419, LGMN, ECPAS, SRPK2, B3GNT4, HPRT1, ERCC6L2-AS1, TUT1, CCDC78, ANKRD36B, KDSR, UPF3A, MIR106B, EXOC4, MTND2P28, VPS51, PRKAR2A-AS1, BCL2,
LOC100505771, SECISBP2, ABHD18, DEMA1, RNPC3, CDC26, SNORA8, NSUN4, ANKRD26, MALAT1, LINC01003, COMMD3-BMI1, REPIN1, ZNF680, STS, TPR, TNFRSF10A-DT, HAGHL, ZNF496, RAD51-AS1, VPS33A, RBM33, BCL2L11, LINC00663, NFRKB,
ANO9, LOC286367, VPS11, SNX15, KIAA1958, TMC8, SIRT4, ANKLE1, PRORSD1P, VPS4B, CNNM3-DT, POMT1, BMI1, P4HTM, ZAN, ZNF782, ABI1, HINFP, MIR570, LOC642236, UBN2, DCTN1-AS1, ANKRD10-IT1, NUDT21, GARNL3,
FAM161A, TNFRSF18, PCNX3, SMG1P5, FAN1, SRP14-DT, XAB2, EIF3J-DT, TMEM209, FKTN, CHD4, UBXN7, SCYL1, LOC643770, ACBD4, ZNF598, PFKM, KANK3, RGL4, TARBP1, LINC00174, SEC24B-AS1, LINC01126, ICOSLG, ANKZF1,
ZSCAN30, GRK2, PNISR, FMC1, PABIR3, ALDH1L2, NSUN5P2, WNT10B, ANAPC2, CHAMP1, STX17, LOC100133315, TMEM42, PYCR1, HEMK1, STARD9, SPATC1L, COMMD3, SLC8B1, DNASE1L2, HESX1, ZFPL1, GHDC, EME2, CATSPERH,
LOC100132731, POLG2, AMY2B, ZNF282, ANAPC5, LBR, RNF207, PATL2, MRE11, NEU3, SNORA40, DDN, RBM44, MIR93, GCDH, TECTA, SNORA5B, NICN1, HSD17B6, BTN2A2, TRIM14, OCEL1, ATP11C, LOC100289098, ORAI3,
RFX5, FBXO41, ZGRF1, FBH1, RFX7, TOR2A, MGC72080, LINC00957, SOAT2, TNK2, ADAT2, MYC, NEIL1, LRRC37B, NME3, TEDC1, NLRP1, CARNMT1, ADAM22, AXDND1, STYXL1, TRMT11, PRRC2C, RHPN1, ODAD1,
NAALADL1, ZBTB22, ZNF169, PABPC4, CLK2, HNRNPLL, TRNAU1AP, LPCAT4, CBX3P2, ANAPC4, MT-ATP6, VPS39, UBE2E2, TAF1D, RPUSD4, MLST8, UNC13B, PPP1R2, LINC00921, ERCC5, SF3B2, KLF13, MX2, SNORD5, MDN1,
LAMB2P1, DNHD1, CASP10, GRID2IP, FAM227B, NKTR, MST1P2, MT-CO2, LARP4B, ATP2A1, NAA80, ARHGAP4, LOC728743, EZH1, NOP58, YY1AP1, LINC00235, DENND11, RIOX2, HCG11, ANP32B, MAPKAPK5-AS1, PGAP2, VMAC, TMEM8B,
WASH3P, ZNRD2-DT, PTAR1, DNASE2, PAAF1, NHLRC4, MAN2C1, ABHD14B, LOC100288637, HPDL, CLYBL, EHBP1L1, PABIR2, SNX30, ACSBG2, ZNF493, ZNF775, WHRN, ARHGEF7, TTC41P, MAP3K21, DCAF1, TPP2, AVL9, MTR,
SLC29A2, BAIAP3, NRM, LOC100129216, NUP42, TGFBR3L, ZNF783, RALBP1, BOD1L1, HMGN4, LOC100652897, CWF19L2, CUL9, RNF169, PROCA1, HDHD2, C11orf65, IZUMO4, ZBTB26, ICAM5, LIME1, EML3, ABHD1, MANEA, ARHGEF12,
AFG3L2, TMEM38A, SLC25A45, TTLL3, POLA2, HMBOX1, DKC1, HSPA14, IDUA, SEMA3G, KIAA1217, DNAH6, LOC653160, PARP16, SESN1, CHD9, TBL2, DCAKD, FAM120AOS, TTLL13, SPSB3, CCR10, LOC171391, SEMA4D, LOC401127,
ALDOC, ANKDD1A, INO80B, INO80B-WBP1, LOC100287497, BTN2A3P, ZNF692, USP2-AS1, IQSEC1, DDX51, KMT2E, RNF168, ZNF510, PIM2, SLC25A40, DUSP28, TMEM259, FANCD2, TMEM187, LOC374443, SAC3D1, SYNGR3, AGTPBP1, TMEM39B, ZBTB37,
CEP192, IDH3G, LOC100289561, PTGR2, GTF2I, MIR600HG, WASHC4, CHEK1, ROCK1, DCUN1D5, HSDL2-AS1, DNASE1L1, NAA35, ZNF24, CRTC2, TASOR, LOC441124, TMEM35B, LINC00265, TMEM161A, FANCF, TSSK3, PLAG1, ELP2, VWCE,
ATG2B, AIP, PMS2P3, ZMYM6, FOXRED1, ZNF391, ABCB10, LOC100130691, ZNF138, SLC25A36, BTN3A1, LOC100507462, LOC100128416, OTUD5, SLC26A5, TNFAIP3, SNORD16, ABHD14A, ZNF563, ZNF337, NEMP1, GLI4, NFIL3, APOBEC3D, NLRX1,
RPSA2, ASH1L-AS1, GRINA, DIABLO, MMAB, RBBP6, C12orf76, PM20D2, ZNF292, ENOSF1, GUCA1B, IRF5, GOLGA2P5, HVCN1, SNORD19B, PARP1, ZNF833P, LOC100129924, DNAJC1, CORO7, AFMID, COQ5, SETD1B, TICAM1, CCDC136,
TEX22, C1orf35, LOC100506922, UCK2, NSUN5P1, COL9A2, ICAM3, TAF1A-AS1, LOC100506472, RFTN2, CORO7-PAM16, CNTRL, MIR1304, LRRC24, CCDC28A, DNAH7, SDHAP2, SLC37A4, RPS25, LOC283693, CROCC, LOC100506023, FKBP8, FERMT3, NUP133,
ZNF253, SELENOH, ASXL2, LOC100133331, CLIC2, FBXO24, LOC283588, GTPBP4, NCAPD3, LOC100506325, CLDN15, LOC100506276, LIX1L, PIF1, ORAI2, DENND4A, INTS5, ARHGAP30, PLEKHH3, RAB42, ADAM11, PAN2, UQCC4, BTN3A2, LOC100127974,
SMCHD1, MIR3934, FAM86HP, SYCE2, HEXD, SCAMP3, PEX19, FAM78A, POMK, ZBTB44, LINC01431, SNORA56, TYK2, HNRNPA1P10, NDUFA7, SRRM2-AS1, LOC100288162, TAFAZZIN, PUS7, KCNH4, TMCC1-DT, HSF1, CEP57, PRELID3A, QRICH1,
KAT2A, TBC1D3, USE1, COL4A3, WAC-AS1, SETD5, LMBR1L, PIGZ, MKLN1, TM7SF2, FDFT1, ATG16L2, KMT2E-AS1, HNRNPU, KBTBD3, NSUN5, BTN3A3, BZW2, TOMM20, CYP2U1, VPS13A-AS1, TMEM135, LOC100507071, KATNAL2, CPSF1,
TUBG2, ALAD, DPP7, SLC9B2, SACM1L, MRPL53, LYG1, PHKG1, RPRD1A, TSNARE1, TRPM7, C4orf33, POT1, WDR90, TMOD4, HDGF, ANKRD24, AUP1, CRY2, HCG27, TIGD1, CCDC28B, ANKRD12, UCN, MIRLET7D,
SH2B2, HDAC7, WDR18, SEPSECS-DT, UNG, STAT5A, FAU, TAS2R5, EOLA2-DT, GATAD2B, FLYWCH1, TMEM198B, SNORA55, RHBDD1, IFI30, EFCAB12, LOC100132352, MMP25, DPM3, CTBP1, MLLT6, CARNS1, SOCS2, KYAT1, LOC100508329,
CTC1, SLC29A1, LIMD1, LOC256880, DDX12P, ZNF212, SLC39A3, CCDC82, CPLANE2, SMPD3, GIGYF1, SF3B1, ASB16, C16orf86, NKAPD1, NIPSNAP3A, ZNHIT2, BKGD, FAM229A, PTPDC1, TOR3A, FAM185A, TOMM7, WDR38, CSNK1G2,
PACS2, MT-ND4L, NAGPA-AS1, BMP6, NPRL2, FAM216A, CDC123, CCDC142, RBMX2, RASA4CP, RBM17, SRRM2, EOLA1-DT, OSGEPL1, USP19, DXO, LIG4, SMARCAL1, MIR4461, LUC7L2, ZNF844, DNPH1, NR2C2, OCLM, ATP5F1A,
FOXO4, TRAP1, FAM184A, ADAP2, SCART1, LUC7L3, NFX1, VPS26B, FRG1BP, TXNDC11, EPB41, CARMIL2, TMEM126B, NAP1L1, YME1L1, PDCD7, MR1, BRF1, CCDC25, SUPT3H, NOTCH2NLA, SH2D2A, TGIF2, LYG2, EBLN2,
ZNF839, RHBDL1, EML2-AS1, ZNF777, SHPRH, TNFRSF10C, ELP1, SNRNP200, LONP1, SPAG4, LOC100134368, PIAS2, PAXIP1, LINC02878, UVSSA, ZNF217, GAL3ST3, DCAF8, SLC16A14, PCCB, MEN1, MIR564, DENND2C, LINC02210, LIMD2,
AMPD1, BIVM-ERCC5, CLCN7, MIR25, LOC100506282, POLD2, AK2, NUDT18, MED23, SPARCL1, XPOT, ANKMY1, PTPN18, STAT5B, ARGLU1, GPR155, FBXW2, IL15RA, LOC100093631, ZNF101, DALRD3, SRPRA, TCTA, PRRT3, SPAG8,
TTC7A, ATP8B5P, KRABD3, ENO3, MARS2, TRAPPC8, SULT1A2, RNF157, CLNS1A, ZNF275, GNL3, CEP19, LOC100288069, FAM86B3P, TIGD3, POLR2J4, SRPK3, LOC100506804, PLXNC1, INVS, PMS2P1, STK26, POLR1HASP, COA4, LIMD1-AS1,
SNORD22, XRCC2, GTPBP3, KCNK7, PPWD1, STRBP, ABCB9, TUT7, GALT, CLPP, PRKAB2, KNTC1, TERT, PHYKPL, ZNF92, NLGN3, ARNT, SLC39A1, TMEM218, MAN1A1, ALPK1, JAK3, FIP1L1, INTU, C2CD2L,
GRIPAP1, PPOX, GOLGA8A, SEC61A2, GOLGA8B, ASB13, RPAP1, CDNF, ATAD5, DNAJC3-DT, OGFOD1, CASP8, ZNF812P, ANKAR, BCORL1, RAG2, GPT, LOC100131564, ZNG1B, EYS, DHX8, LRRC69, RAB30, PRO0611, SIRT3,
ZNF830, ODAD4, CATIP, CNBP, PEX11B, LTB, CIRSR, RFXANK, SENP5, C8orf44, PABIR1, LINC00539, USP28, SMIM45, ATP11B, USP45, WDR27, NDUFV1, PLK4, GUSBP2, PHF19, TXNDC5, CEL, PLCD1, SWT1,
C11orf71, KCNAB2, GRIN3B, RFT1, LAMP1, MAP2K7, MRPL55, BLOC1S5-TXNDC5, PLEKHA8, ASB16-AS1, HOOK3, GLDC, MIR600, SEL1L, LOC100147773, PMS2P2, ARMC2, COX20, ACAT1, CNST, FDXACB1, ARHGEF9, TTC21A, ZNF484, LOC441242,
RAB30-DT, MRPS14, GARS1, TMEM44-AS1, PIP5KL1, USP21, KLRA1P, MAPK13, MAP3K7, SNORA5A, PRCP, WDR37, TMEM175, DERL3, ATM, ZNF559, PAXIP1-DT, AKTIP, TPCN1, SPDYE1, MST1, LARP1B, ITM2C, PYCR2, APOBEC3F,
TAS2R20, LOC440434, TMEFF1, RAB41, THAP9, ERN1, NBEAL2, CHML, CEP128, LOC100653247, TBX6, AGBL2, POGZ, AANAT, DDX10, CTBP1-AS, PHKA1, BBS2, POLR2B, ZFTRAF1, TMC6, REL, MT-CO1, ZNF26, LRRC14,
ALKBH7, LRRC56, ZNF763, STAG3L3, CCDC159, AQP3, TTF1, CCT6A3P, MSH5-SAPCD1, MIR3153, MIGA2, SH3GLB2, ZBTB3, ANAPC1, AFF1, SEMA4A, AGK, CCER2, LINC01144, DENND4B, ACSM3, LOC100507437, RSAD1, NEAT1, ALDH8A1,
WASH2P, WAS, NUDT5, RNF157-AS1, RPUSD3, PDIA3P1, PPIG, POLR3GL, LINC00526, SCRN2, C2CD5, MCM6, C1QTNF12, LOC100130357, MAP7D3, NFKB1, SETDB1, VHL, CUL1, LOC100505716, COASY, TTBK2, LOC339666, MSH5, PMS2P4,
NAT10, MNMIP1, ENTPD3-AS1, PDK1, PIK3IP1, SCARNA10, RSKR, SLC33A2, RNF32, NME9, TMEM38B, ZNF589, PAXIP1-AS2, SNORA59A, AOC3, DNAJB13, TYMS, PRPF38A, HLA-DOB, ZNRF2P2, HMGA1P4, MAP1LC3B2, PTPN2, TREX1, MFSD8,
PNPLA7, OGT, BMP8A, SCLT1, PLXNA3, BDH2, LRRIQ3, TONSL, SLC25A42, LIG3, PIAS1, LOC643072, FCHSD2, SLC25A23, LOC100134091, DBP, CCSAP, SF3A2, XRN1, RAB37, ZNF34, ZNF726, BAZ1B, CAPN11, TECPR1,
ADIPOR2, TYMSOS, IL6R, MIR548D1, FKBP15, MIIP, DDX39A, CEP152, CEP68, DUSP22, MIR548AA1, XRRA1, GON4L, SLC16A8, PI4KB, SAPCD1, MIR939, SSC4D, DUS4L, ANKRD10, RAG1, WBP1, TAF4B, ARHGEF6, ASIC3,
LOC642846, LOC100288842, INCA1, KIFC2, FZD3, MYO18A, RPL11, INHBE, TFDP2, CDV3, STAG3L2, DPH6, INPP4A, PRDM1, SMC5, C2orf68, FAM86C2P, IRAK1, CDYL, TMEM268, AGO2, NOXRED1, SLC4A9, ADCY7, ZC3H3,
SUOX, RBP5, CCPG1, CHCHD7, UBAP2L, NSUN6, LINC-PINT, METTL13, KCNJ13, ALOX12, ANKRD34A, BAG6, STT3A, BAZ2A, MYBPC2, NOD1, GRIN1, DENND6B, EXOSC7, RPLP2, FLYWCH2, ATG2A, IGHMBP2, LOC100507258, ZMIZ2,
SLC9A5, WAC, MIB2, SULT1A1, SRRM1, CCDC66, SNORD45C, ENGASE, SDHAF4, BPNT1, LOC646762, PMS1, METTL25B, PAQR6, YARS1, PPP1R2B, RAD51, EFCAB13, RNF113A, LOC401320, CREBZF, MACROD1, IDNK, ARL2-SNX15, SPATA32,
MIR186, C1RL-AS1, DPH7, TESK2, JMJD4, CD160, TSR3, LOC100630923, LOC81691, PNLDC1, SIGMAR1, MIR4258, ZNF57, UQCRH, DNAAF4-CCPG1, RITA1, CD74, KIAA2013, PHYH, ACSS1, SLC26A1, TGDS, SOAT1, QPRT, FIBP,
LOC401052, PTER, STX17-AS1, LOC283788, SNORA1, POM121, TIMM8B, MPLKIP, TBL1XR1, LOC283887, LOC100130093, COLQ, BACC1, RSF1, PDCD4, H1-10, PUS7L, UBAC2-AS1, APOBEC2, SLC25A39, SNORD59A, DNAJC2, N4BP2L1, INTS12, TANK,
ACAP1, LINC01347, MED13L, UAP1L1, B4GALT3, LAT2, RABL2A, WDR24, TOP2B, RARA, NUP205, DPY19L2P3, DHRS11, MCM2, EHMT2, TRIM65, UBAP2, UBE2D4, EMC3-AS1, ARRDC1-AS1, LOC100506713, ACBD7, RPP38, HMGA1P8, MIR761,
TMEM243, CCDC163, ZNF394, ZBTB46, ZNF670, FGD3, TRMT1L, SEPSECS, ARR3, INTS4, APBA3, ATXN7L2, TAS2R68P, ZRANB2, MTIF2, MTPAP, DCTN1, CLN3, HMG20A, TRIM72, ZNF441, ALG9, CDC40, DCAF16, DBF4,
DOT1L, RPL32P3, HERPUD2, PHF21A, MT-ATP8, DNM1P35, THOC1, MACROD2, ZNF273, TMEM52, AXIN1, EML6, NOM1, TBC1D7, SLC4A1, LOC100506746, IFFO1, VPS13A, ATF6, SLC39A4, NSMF, PCSK4, DEXI, MIR497HG, LOC100132356,
RUNX2, XPO5, SHMT2, ATP6V1E2, BFSP2, REP15, MT-ND6, FANCD2OS, ANO7, MIR4691, RAVER2, SND1, PEX1, SCARNA16, LAGE3, ZNF681, IMPDH2, LOC100506476, KMT2C, SKIC2, CEP350, FASTKD4, FLAD1, ZNF451, SGSH,
ZCCHC8, PLA2G4B, FOXH1, ABRAXAS1, ATP5IF1, LOC100507250, SLC35F2, AKAP8L, LRCH3, MIR3916, FDPS, SPOUT1, ZNF619, WDR19, INIP, ABHD16B, ACAD8, RNF125, SNORD69, RPL14, CPSF4, RPLP1, RNF187, ARIH2, EYA3,
KAT8, EDEM3, RNF26, ATP6V1G2, HSD17B8, TRAF1, TRIM11, ALKBH4, MDH2, ARF1, CUX1, GRSF1, LOC645405, BAZ2B, LETMD1, MKNK2, ZC3H6, KIF22, ST6GALNAC4, RAD9A, RECQL5, SFI1, EP400P1, ZSCAN16-AS1, PPIE,
AHSA2P, WDR6, SLC2A11, PILRA, ANKRD13D, TARS2, DEAF1, SNHG21, CLEC2D, LOC100289361, DCK, UQCRHL, BUB1, SNHG3, HLA-DMA, KDM4B, USP30-AS1, NCK1, MGA, NBPF12, BACH2, LMNTD2, MYADML2, ZNRD2, USP7,
ZNF512, DAP3, GANC, RPL4, CEP164, LOC100506753, RPRD2, GPHRA, CLPB, LRPPRC, TIFA, MAN2A2, UBE4A, MIR17HG, KRIT1, MIR4690, ABT1, ATP6V1G1, STK4, MDC1, FOXN3-AS1, MIR616, CTR9, ZNF621, MED28,
OSBPL7, PDE7A, RINT1, ATG4B, CTHRC1, LOC100289097, SNORD45A, RRAGD, AGER, LOC692247, RNF208, SENP8, TMEM63A, H1-10-AS1, PCP2, UTRN, PSMG2, ZDHHC24, ZNF136, RPL23AP53, MSTO2P, NUDT17, HLA-DMB, C9orf40, PKD1P1,
SNORA50C, CLK3, DPY19L1P1, RALGDS, WDSUB1, RAB43, LOC100506127, ZFAND2B, PRPSAP1, DDX54, CRADD, SMARCC1, SNORD19, ANKRD36, WDR97, NEK9, ANKRD49, ACVR2B, YBEY, FBXL12, TKTL1, ZNF233, DYNC2I1, USP20, LRRC61,
KDM2A, TCIRG1, ZFC3H1, SRSF11, QARS, CHST15, TMCO4, ZNF22-AS1, UQCC6, OGFOD2, CCDC88C, COPE, POLRMT, NAAA, STKLD1, PREB, ABHD13, ADA, BUD13, LINC00938, CYBC1, HLA-L, LOC100287329, SLC43A1, LOC100505932,
TIPRL, MYO15A, LOC100129104, DEPDC4, FAM117A, LINC01000, NFKBIL1, RPIA, ZKSCAN8, CARD14, FAM87B, CELF6, APOBEC3A, HTRA2, GGA2, UAP1, NARF, MIR1254-1, DRC12, OXLD1, DPAGT1, AKNA, MGC27345, CCDC85B, ING1,
CTBP1-DT, HCLS1, CORO6, RAB26, THBS4, XPO6, MIR4712, PHF3, ITIH4, CARS2, LOC100287015, NR6A1, AASDH, ST6GALNAC6, POFUT3, E4F1, LINC01089, MPI, MITD1, RAF1, IFI27L1, CBY3, SUPT7L, ALG10B, LOC100506379,
SMG7-AS1, GNPAT, NOL8, METTL26, KDM2B, BTBD2, RAD54L2, ALDH6A1, SNORD26, ZNF436-AS1, SCARNA13, ABAT, USP36, MT-ND5, TNFRSF13C, LTN1, PRR29, C6orf163, DNMT1, CACNB1, SH2D3C, POLR2J, ZNF442, DCST2, SLC7A6OS,
MIR4517, CHTF18, DHCR7, ANP32A-IT1, UCP3, D2HGDH, CLCN2, IPO5, MATN1-AS1, DCAF4L1, BOLA3-DT, HDAC5, LAMTOR4, NPL, IL11RA, NAPRT, BMP8B, FMNL1, CBLL1, RILPL2, PHF6, HADHA, HCFC1, RPS15A, RPL34,
SNORD37, IGFALS, RCCD1, CATSPERD, MIR877, DENND1A, FAM76B, SPIRE1, DTWD1, BRAF, MPND, ALDH5A1, EIF4B, RBAKDN, AGO4, JMJD7-PLA2G4B, GNG7, LOH12CR2, TRMT10B, CEP295, KMT2A, MIR943, ZNF70, DCST1, OSCAR,
PMPCB, TET1, SNORD94, PCDH12, PASK, SPDYE3, IL27RA, SYVN1, MYSM1, OPA1, FXN, FKBP11, ZNF252P-AS1, ZNF277, FBXL20, LOC728323, NBR1, GIPR, PPP3CC, ARRDC2, EIF1AD, PROB1, SCOC-AS1, MMACHC, LOC730081,
ZBTB12, PCMTD1, SNORD89, RAVER1, GMDS-DT, PDE4A, HELB, ZNF764, RSPO1, CHERP, GMIP, HBS1L, IFNAR2, ERP44, SIPA1, MT-TK, TAF12, CENPC, JRKL, HADH, FRMD8, GGPS1, GAK, CRYBG3, TASOR2,
RPL22, TBC1D32, MIR4742, NUDT16, LOC283335, DUS1L, GTF3C2, ZNF767P, FER1L4, ATP8B3, FAHD2B, RETREG3, CDK2AP2, CCHCR1

Gene list: KMS-12-PE
cell line derived from bone marrow (Klijn et al., Nat. Biotechnol., 2015)
